cornea
Drosophila melanogaster, Alliance of Genome Resources curated wild-type expression

Chitinous extracellular laminar secretion that covers each ommatidia of the adult eye. It is optically clear and biconvex, being around 5um thick at its center, and it covers the pseudocone layer. It is secreted by the underlying four cone cells and two primary pigment cells. The cornea between the facets is secreted by the secondary and tertiary pigment cells and although continuous with the lens, it is not stacked in deep layers.

Identifier: FBbt:00004191
Synonyms: corneal lens
Parent terms: is a cuticular specialization; part of lens

Genes expressed here (3):
- Crys (Crystallin): (adult stage, protein expression) PMID:1400628
- retinin (retinin): (adult stage, western) PMID:18828839
- trp (transient receptor potential): (adult stage, protein expression) PMID:2482778
